# regulation of mRNA 3'-end processing

Organism: Bos taurus
Source: Gene Ontology annotations
Aspect: biological process
Evidence codes: IEA electronic annotation

Any process that modulates the frequency, rate or extent of mRNA 3'-end processing, any process involved in forming the mature 3' end of an mRNA molecule.

Genes annotated directly: involved in, IEA (4):
- AHCYL1 (adenosylhomocysteinase like 1)
- CDK9 (cyclin dependent kinase 9)
- CLP1 (cleavage factor polyribonucleotide kinase subunit 1)
- CSTF3 (cleavage stimulation factor subunit 3)

Further genes annotated to more specific terms (4):
CDC73, DHX36, NCBP1, NCBP2

Identifier: GO:0031440
Parent terms: is a regulation of mRNA processing
Regulates: regulates mRNA 3'-end processing
Child terms with annotated genes: positive regulation of mRNA 3'-end processing (4)
